galactosemia
Danio rerio, Alliance of Genome Resources disease annotations

A carbohydrate metabolic disorder that involves a defect in galactose metabolism resulting in toxic levels of galactose 1-phosphate in various tissues.

Identifier: DOID:9870
Synonyms: DEFICIENCY OF UDPGLUCOSE-HEXOSE-1-PHOSPHATE URIDYLYLTRANSFERASE; galactosaemia; galactose intolerance; galactosemias; UDPGlucose Hexose 1 Phosphate Uridylyltransferase Deficiency; UTP Hexose 1 Phosphate Uridylyltransferase Deficiency
Parent terms: is a carbohydrate metabolic disorder; is a Metabolic Brain Diseases, Inborn
Child terms with annotated genes: galactosemia 4 (1); galactose epimerase deficiency (1); classic galactosemia (1); galactokinase deficiency (1)
Evidence codes: IEA electronic annotation; TAS traceable author statement

Associated genes (5):
- akr1b1.1 (aldo-keto reductase family 1, member B1 (aldose reductase), tandem duplicate 1): marker via orthology, IEA based on Akr1b1 (Rno)
- akr1b1.2 (aldo-keto reductase family 1, member B1 (aldose reductase), tandem duplicate 2): marker via orthology, IEA based on Akr1b1 (Rno)
- cryaa (crystallin, alpha A): marker via orthology, IEA based on Cryaa (Rno)
- gale (UDP-galactose-4-epimerase): implicated via orthology, IEA based on GAL10 (Sce), Gale (Dme), gale-1 (Cel)
- galt (galactose-1-phosphate uridylyltransferase): implicated, TAS (zf2029) PMID:28913702; TAS (zf2028) PMID:28913702 | implicated via orthology, IEA based on GAL7 (Sce), Galt (Dme), Galt (Mmu)

Further genes annotated to more specific terms (2):
galk1, galm
